GO term: detection of mechanical stimulus involved in sensory perception of sound
Species: Xenopus tropicalis
Database: Gene Ontology annotations
Description: The series of events involved in the perception of sound vibration in which the vibration is received and converted into a molecular signal.
Identifier: GO:0050910
Synonyms: detection of sound; hearing, sensory transduction of sound; perception of sound, detection of mechanical stimulus; perception of sound, sensory detection of mechanical stimulus; perception of sound, sensory transduction of mechanical stimulus; sensory detection of mechanical stimulus during perception of sound
Parent terms: is a nervous system process; is a detection of mechanical stimulus involved in sensory perception; part of sensory perception of sound
Aspect: biological process
Evidence codes: IBA biological aspect of ancestor

Genes annotated directly: involved in, IBA (5):
- chrna10 (cholinergic receptor nicotinic alpha 10 subunit)
- LOC116411739
- ptprq (protein tyrosine phosphatase receptor type Q)
- tmc1 (transmembrane channel like 1)
- tmc2l (transmembrane channel like 2 like)
